Organism: Xenopus tropicalis
Source: Gene Ontology annotations
Aspect: biological process
Evidence codes: IEA electronic annotation

Genes annotated directly (1):
- rce1 (Ras converting CAAX endopeptidase 1): acts upstream of or within, IEA

Further genes annotated to more specific terms (1):
- zmpste24 (zinc metallopeptidase STE24)

GO term: CAAX-box protein maturation
A series of specific posttranslational modifications to the CAAX box region of CAAX box proteins. CAAX box proteins are eukaryotic proteins that contain a CAAX motif where the C is a cysteine, the two A residues are aliphatic amino acids and the X can be one of several amino acids. The CAAX-box proteins undergo three sequential, enzymatic, post-translational modifications essential to their targeting: First, the proteins are prenylated by one of two prenyltransferases called farnesyltransferase and geranylgeranyltransferase-I. Prenylation results in the covalent attachment of either farnesyl or geranylgeranyl isoprenoid groups to the cysteine in the CAAX box motif. Prenylation is followed by proteolytic removal of the last three amino acids of the protein (AAX). Finally, the newly exposed carboxylate group of the isoprenylcysteine is methylated by an ER-associated prenyl-dependent carboxylmethyltransferase.
Identifier: GO:0080120
Parent terms: is a protein maturation
Child terms with annotated genes: CAAX-box protein processing (2)
